# ARUK3001185

Organism: Homo sapiens
Source: Probes & Drugs

Targets (9):
- CYP2C19 (cytochrome P450 family 2 subfamily C member 19): biochemical pActivity 5.09
- CYP2C9 (cytochrome P450 family 2 subfamily C member 9): biochemical pActivity 4.82
- NOTUM (notum, palmitoleoyl-protein carboxylesterase): biochemical pActivity 8.2; cellular pActivity 6.96
- CHRNA4 (cholinergic receptor nicotinic alpha 4 subunit): biochemical pActivity 5.0
- MAOA (monoamine oxidase A): biochemical pActivity 4.55
- CYP2B6 (cytochrome P450 family 2 subfamily B member 6): biochemical pActivity 5.28
- CYP1A2 (cytochrome P450 family 1 subfamily A member 2): biochemical pActivity 6.02
- HTR3A (5-hydroxytryptamine receptor 3A): biochemical pActivity 5.35
- CHRNB2 (cholinergic receptor nicotinic beta 2 subunit): biochemical pActivity 5.0
